Organism: Homo sapiens
Source: TransmiR v3, ChIP-seq

Level 1: binding at a predicted promoter (5):
- hsa-mir-153-1
- hsa-mir-7161
- hsa-mir-12136
- hsa-mir-4793
- hsa-mir-7-3

Level 2: binding at a promoter supported by high-throughput data (1):
- hsa-mir-4485

Transcription factor: LRRFIP1 (LRR binding FLII interacting protein 1)
